PRDM5 23873026 ChIP-Seq MEFs Mouse
Mus musculus, Enrichr library ChEA 2022

Study: PMID:23873026
Set type: target genes near binding peaks of a transcription factor in ChIP experiments
Resource: https://maayanlab.cloud/chea3/

Genes (873):
Rars2, Maf1, Rxrb, Tecpr1, Rab9, Exoc4, Ezh2, Mbnl3, ZNF75D, Tsr2, Ndufb11, Ezr, Ubqln1, Isca1, Nat1, Nup153, Ndufb9, Arf5, Lnpep, Gclc, Ptdss1, Abl1, Hcfc1, Fam8a1, Ehmt1,
Lca5, Utp14a, Tpd52l1, POLR2J2, Gldc, Ankra2, Lhfpl2, Psd3, Cdk19, Bpgm, Zfp451, Cenph, Heph, Enc1, KIF4A, Snx10, Hoxa3, Mocs1, Ppp1r9a, Bag2, Foxp4, Klhl15, Tm2d2, Tmem38b, Ppwd1,
Uprt, Dbf4, Tra2a, Ints10, Gsn, Bcl7b, Nampt, Tceal1, Qsox2, Hbp1, Snx3, Med22, Pbx3, Prrc2b, Repin1, Plec, GYG2, Armc10, F2rl1, Xrcc4, Tbc1d7, Bdp1, Tmlhe, ZNF7, Mkrn1,
Stxbp5, Leprotl1, Eri1, Pola1, Trim56, Srsf3, Fbxw2, Aimp2, Cask, Cap2, Flnc, POMZP3, Usp9x, Zdhhc4, Mrpl15, Ssr4, Col12a1, Zbtb34, Vdac3, Capza2, Anln, Sumf2, Mrpl32, Bak1, Ppil1,
Agr3, Kbtbd2, Zfyve16, Dapk1, Impa1, Huwe1, Pdzd11, ZNF189, Slc9a6, Dmd, Zfp41, Tspyl4, Pdp1, Nrarp, Scml4, Luc7l2, Riok2, Mccc2, Vars2, Aggf1, Lypla1, Pip5k1b, Foxo3, Sh3bgrl, Tcea1,
Msl3, Rgs3, Pgk2, Sp8, Lemd2, Ak3, Zfand3, Extl3, Serpinb6a, Rabgap1, Atg4a, Tyw1, Creb3, Dnajb9, Vta1, Cnot4, Ccdc126, Slc2a8, Alg2, Snx30, Tfe3, Zyx, Sec61b, Tpst1, Eci2,
Mast4, Armcx3, Tpk1, Eif3b, Ca13, ZNF777, Tnfaip3, Clip2, Ifrd1, Cdk6, Chrac1, Kctd20, Ehmt2, Gcnt2, Orm1, Galnt11, Trim38, Map7d2, Taf2, Cd2ap, Med14, Cyp2w1, Endog, Psmd10, Csnk2b,
Fnta, Cops6, Dbnl, Ppp2cb, Trim32, Tmem68, Golga2, Elp3, Mios, Epdr1, Mapk13, Pot1a, Rps6ka3, Nono, Prrg1, Tex10, Pon2, Creb3l2, Ibtk, Dlg3, Pls3, Gsta2, Efr3a, Mapk14, Morc4,
Zp3, Klhl7, Ddr1, Rad23b, Entpd4, Cdk7, Rap2c, Anks6, Styxl1, Cnksr3, Rragb, Tapbp, Stau2, Mospd2, Gtf2ird1, Cdk5rap2, Ell2, Ctps2, Gtf3c4, Wasl, Brd2, Psmc2, Clta, Fam3c, Bcor,
Clcn5, Rabgef1, Akirin2, Cldn15, Psph, Ankib1, Hoxa2, Aqp3, Tln1, Fnbp1, Mrs2, Hoxa1, Ogt, Smc2, Unc13b, Trp53inp1, Rgn, Klhl13, Rnf216, Mad1l1, Rreb1, Pim1, Pomt1, Ca2, Tjp2,
Trim14, Fmr1, Trim26, Rbm18, Ccnc, Cyc1, BTN2A1, Nox1, Rwdd2a, Brd3, Kat6a, Snx14, Oxr1, Ssbp1, Grm7, Tbpl1, Znhit1, Kdm4c, Pms2, Hipk2, Tbc1d13, Tns3, Hccs, Tspyl1, Mdc1,
Dscc1, Ddx56, Azin1, Rnf38, TCEAL4, Atp6v1g1, SERPINB1, Tmem185a, Rngtt, Rbm3, Ugcg, Tacc1, Pom121, Rbm33, Cyp51, Rheb, Lancl2, Ppp2r2a, Asah1, Pcmtd1, Wnk2, Sms, Fam199x, Slc39a7, Fastk,
Braf, ZNF395, Xiap, Mcph1, Ncoa7, Lmbrd1, Reps1, Vcp, Stk31, Asb9, Tspan6, Srpk1, Htatsf1, Tsc22d4, Pold2, Cdkl5, Tsc1, Smurf1, Ube2h, Sntb1, Snx16, Akap7, Sorbs3, Gfm2, Por,
Tgfbr1, Gmnn, Pdgfa, Odf2, Rs1, ZNF449, Rc3h2, Mrln, Sybu, Cd164, Shroom2, Gna12, Sesn1, Sh3glb2, Samd5, Prkag2, Srpk2, Vegfa, Fgd3, Gripap1, Maged1, Mapkap1, Chchd2, STK17A, E2f3,
Cdk5, ZNF169, Gpsm1, Rfc2, Zfp800, Akap17a, Vopp1, Zfp523, Cldn23, Eif2ak1, Ddx3x, Parp12, Qki, Slc44a1, Agpat1, Fam3a, Nus1, Tcf19, Zfand1, Lrp11, Magt1, Rad17, Hmgn3, Tbca, Eny2,
Uap1l1, Stoml2, Tmem64, Lmtk2, Ncoa2, Sqle, Hfe, Ykt6, Gapvd1, ZNF107, Daxx, Tfec, Slc35d2, Shprh, Nup214, Nol6, Ctsb, Gpr107, Flna, Mtus1, Fuca2, Eif4h, Sun1, Cnot7, Klhl9,
Scml2, Dctn3, Cks2, Smo, Zfp322a, Hdac8, Araf, Paxip1, Mllt3, Pcm1, Slc35a2, Phka2, Arhgef10, Dgat1, Tmem164, Ywhag, Tmem106b, Vps41, Rnf19a, Rxra, Golga7, Bag4, Srek1ip1, Atp11c, TMEM14B,
Zfp711, Piwil2, Ogfrl1, Anp32b, Tmem14c, Cd99l2, Ostm1, Phf1, Pdia4, Prdx4, Recql4, Med30, Mecp2, Ndufb6, Camsap1, Dhrsx, Aifm1, Itpr3, Melk, Rac1, Hint2, Scrn1, Cobl, Tspyl2, Psmd5,
Hbs1l, Vav2, Mospd3, Map3k7, Mfhas1, Ggh, Hmgb3, Cd99, Map7, D630045J12Rik, Prkdc, Lats1, Fam50a, Kctd9, Tmem14a, Scml1, ZNF251, Ccnd3, Jrk, ZNF92, Ccz1, Ube2a, Apoo, Txn1, Tab3,
Rnf146, Casp2, Polb, Zcchc9, Igf2bp3, Mcm7, Maged2, Magix, Ubl4a, Senp6, Erap1, Ppp1r10, Foxq1, Dcdc2a, Grhpr, Eeig1, Phf8, Skap2, Scaf8, Asb6, Zkscan5, Hook3, Arfgef1, Aldh5a1, Sirt5,
Poc5, Dnaja1, Ptpn12, Trim24, Cenpq, Hibadh, Fundc2, Atp6ap2, Mospd1, Gnb2, Nr2f1, Zmym3, Ube3c, Wipi2, Ap3b1, Mrpl13, Tnfrsf10b, Ythdf3, Tes, Fam91a1, Tead3, Cul7, Hsd17b8, Nup205, Nsmce2,
Lonrf1, Adap1, Gnl3l, Invs, Phf2, Txlng, Dennd1a, Rbbp7, Mal2, Tor1b, Ikbkg, Dpy19l4, Ssna1, Glo1, Rmnd1, Cul1, Ranbp9, Cdca2, Cenpk, Hddc2, Zfp318, Mepce, Ankmy2, Rbm10, Pgm3,
Esrp1, Vkorc1l1, RAB41, Gk, Ppp1r11, Marveld2, Traf2, Prss35, Golga1, Fdft1, Sbds, Ripk2, PNPLA4, Tbc1d22b, Cdk16, Kdm5c, Rwdd1, Slc12a9, Agtpbp1, Zkscan1, Bclaf1, Klhdc10, Tmem200a, Kcnk5, Mrpl41,
Rasa1, MOGAT3, Elf4, Ubr2, Atp6v1b2, Egfr, Amot, Nfil3, Bcap31, Aig1, Ptk7, Ebp, Tab2, Dpp7, Ocln, Ints9, Rhobtb2, Clic1, Cops5, Cdk13, Mid1ip1, Kif12, Baz1b, Auts2, Bzw2,
THAP5, Krit1, Egfl7, Wtap, Bud31, Cuta, Slc25a5, Lactb2, Uhrf2, Slc25a43, Stag2, Kctd7, Cchcr1, Trim23, Ddc, R3hcc1, Cftr, Grhl2, Atp6v1h, Nxt2, Fkbp14, Mad2l1bp, Ptprk, Rnf20, Pcmt1,
Gcc1, St7, Rhobtb3, Gtpbp2, Orc3, Sec16a, Cpvl, Bphl, Topors, Peg10, Tprn, Ripk1, Med20, E2f5, Tmem170b, Aldh1a1, B4galt1, Tor1a, Taf9, Rraga, Mrps10, Slc35b3, Rlim, Yipf3, ZNF165,
Ephb4, Ppp1r14c, Tulp4, Hepacam2, Thoc2, Rnf128, Slc33a2, Pdcd2, Dtnbp1, Neu1, Ppp1r16a, Rapgef1, Rev3l, Zc3hav1, Gdi1, Cdc37l1, Gsta1, Atg5, Slc25a32, Cyb5r4, Cpne3, Get4, Akap9, Notch1, Sgk1,
Atrx, Lgsn, Ciz1, Nsun2, Ckmt2, Stard3nl, Ubac1, Secisbp2, Ttk, Phtf2, Slc25a13, Dolpp1, Zfand5, Brd9, Dusp9, Nsmaf, Kank1, Ddah2, Sptan1, Uba1, Usp42, Met, Asph, Avl9, Cbll1,
Asf1a, Polr2k, Tspan13, Zc3hav1l, Terf1, Zc3h3, Slc29a4, Pon3, Ddhd2, Prkar1b, Aco1, WWC3, Erlin2, Ofd1, Gjb1, Esco2, Ccdc25, Dmtf1, Rab23, Srrt, Podxl, Tbrg4, Phf6, Tcp1, Pgrmc1,
Adam22, Pmpca, Abcf1, Ggct, Orc5, Aptx, Tmod1, Arpc5l, Dsp, Zbtb33, Atp6v1c1, Klc4, Cited2, Gpc3, Slc39a14, Edn1, Set, Ptp4a1, Syncrip, Tbl1x, Rnf139, Rhbdd2, Crat, Slc30a5, Spin1,
Tbp, Chd7, Puf60, Atxn1, Tmem139, Pnpla8, Ptgr1, KIAA1586, Rrm2b, Dcaf12, Xpo7, Smap1, Aars2, Dolk, Lyrm4, Armcx6, Chm, Ubr5, Fubp3, Mtch1, Atp6v0e2, Nipsnap3a, Atp6ap1, Rps6ka6, Sigmar1,
Sdc2, Phf14, Cav2, Ascc3, Arid1b, Gtf2i, Cux1, Taf11, Irak1, Thap1, Zfp12, Ubap2, Ppp2r5d, Hdac6, Tpmt, Npr2, Ralgps1, Ubap1, Hint3, Sh3bgrl2, Gata4, Stk38, Cep57l1, Fam120a, Galt,
Zfx, Zfp655, Lsm1, Cdc14b, Pak1ip1, Tram1, Ppp6c, Ints8, Dhfr, Mtrf1l, ZNF510, Piga, Flot1, Pbk, Gusb, Rexo4, Brcc3, Phactr2, Arsb, Ttyh3, Las1l, Cul4b, Dek, Xpa, KIAA2026,
Grid2, Ash2l, Tubb4a, Asap1, Prr3, Dhx16, Elk1, Ass1, Pigo, Brpf3, Tram2, Vps52, Grina, Homer1, Slc4a2, Setx, Phf19, Sgce, ZNF138, Marcks, Wrnip1, Mest, Arrdc3, Pde7a, Ing3,
Osgin2, Abcb1b, Cpa2, Iqgap2, Igbp1, Urm1, Bcorl1, Sema3c, Utrn, Pex1, Prpf4b, Ogdh, Ptk2, Tax1bp1, Fam131b, Fastkd3, Rint1, Slc1a1, Nbn, Mms22l, Agfg2, Hspa5, Ltb
